negative regulation of kidney smooth muscle cell differentiation
Bos taurus, Gene Ontology annotations

Any process that stops, prevents or reduces the frequency, rate or extent of kidney smooth muscle cell differentiation.

Identifier: GO:2000357
Parent terms: is a negative regulation of smooth muscle cell differentiation; is a regulation of kidney smooth muscle cell differentiation
Regulates: negatively regulates kidney smooth muscle cell differentiation
Aspect: biological process
Evidence codes: IEA electronic annotation

Genes annotated directly (1):
- SHH (sonic hedgehog signaling molecule): involved in, IEA
